L3MBTL2 (L3MBTL histone methyl-lysine binding protein 2) (part 3 of 4)
Homo sapiens, GTRD 20.06

Method: at least one ChIP-seq meta-cluster of the factor in the promoter, -1000 to +100 bp from the transcription start site

Bound genes, continued:
CYP51A1-AS1, SPATA33, ENSG00000277108, WIPF1, SAV1, AKR1A1, FABP3, INTS1, PSMD9, BANP, WNT5B, TTC32, ENSG00000272459, TMBIM1, MRPL20-AS1, DCAF11, ESCO2, TIFA, EBLN3P, RNU5F-1, ECPAS, SEC14L1, BCAP31, WDHD1, WNK3,
RPL26, CNNM3, DYNC1LI2, AP001453.1, RBM6, EXTL3-AS1, TAOK2, DNAJC19, MAD1L1, TTC39B, FREM1, NTNG2, HACE1, DNAI1, DYNC2H1, JPH1, CABLES2, ENSG00000243491, RNF227, TTK, ENSG00000261549, STXBP5L, MAP2K7, FADS2, IFT56,
LOC284788, ENSG00000220804, HHIPL2, ENSG00000248235, ACAT1, HAUS4, ZNF263, GNG10, DDX3X, GGTA1, LIMA1, ARMCX1, ASB8, ATXN7L3B, C19orf25, SLC39A3, OBSCN-AS1, PXDC1, SETDB1, CDKL1, POLM, EFHD1, PURB, STYXL1, USP9X,
COPS7B, PTPRA, RPA1, AL023803.3, RNA5SP89, TRIM14, LINC00689, CDCA7, RAD54L, RANBP1, KLHDC3, GPR157, SLC7A6OS, NOP14, CHFR, MED22, EDIL3, RELL1, EEF1E1, RHBDD1, PPIH, CTDP1, PLA2G15, PRKCQ-AS1, GVINP1,
ENSG00000270316, ENSG00000248290, DCAF13, CENPS, SHTN1, MYO18B, MED8, HINT1, AC022874.1, PIGF, CAMKK1, SIVA1, PPP2R3C, TOR1B, DAG1, TGIF2-RAB5IF, ZSWIM7, GTPBP8, NLRC5, AL031008.1, OTUD6B, SLC35A3, SOST, FBXW4, TAP2,
IQCK, GALC, SNORD45C, RBBP7, IFTAP, ZNF526, MAT2A, SLC60A2-DT, ELOVL3, NSUN5, PLSCR1, CLK4, FRMD4B, ENSG00000257433, ALKBH2, TFDP2, ZNF581, HHIP, WNT9B, ATP1A1-AS1, ENSG00000232022, ATAD2, LPCAT1, DERA, C5orf24,
PRAM1, CEP70, RPIA, DLK1, ENSG00000258665, NOM1, ABHD14B, ADORA2A-AS1, SELENBP1, TDRD15, ENSG00000276520, DUSP28, QRFP, LINC01433, KCTD13, BCL11B, LRRC61, RN7SL160P, FAM169BP, YTHDF1, C19orf47, ST3GAL3, LINC00327, PDGFA-DT, SLC25A44,
PPP1R16A, PRMT6, CLSTN3, GEN1, TRAJ7, SMUG1-AS1, ENTPD4, GOLT1B, GNB1L, MYO1B, CASP9, FZD6, ENSG00000280607, TAF10, SOCS3, BIRC5, LTA4H, SRSF7, EPAS1, ARHGEF37, TNPO2, ORAI1, TBX10, HAGH, SPHK1,
PTGDS, ZNF443, CDKN2A, THUMPD3-AS1, RNA5SP176, DGUOK, RGMB-AS1, BRK1, HIPK3, SFSWAP, INAFM2, TIMM23, ENSG00000176882, VGLL3, CNOT6, RBFOX3, DKKL1, CXCL2, CALR, TNFAIP3, ENSG00000273257, MSRB1, HMX1, PHYH, ZC2HC1C,
METTL1, ZNF234, ENSG00000273345, LINC02356, THBS3, CROT, SRP9, UVRAG, AP004609.1, KIF9, NANP, RPL6, ENSG00000235790, CAPRIN1, AC098850.2, CD320, ATP6V0D1, AC010997.5, TRIM8, C9orf43, ZC3H7A, SCARB2, BAIAP2, ENSG00000279086, SLC7A6,
PRKAA1, MRPL51, CCKBR, TBCA, SPART, FAM124B, TPPP, CD19, VEPH1, ZNF493, KAT14, TWSG1, H2AC25, SH3BP5, ACTB, TRIP12, ESAM, MFN2, AC010325.2, DDB2, ARHGAP4, TMEM234, LINC01409, TXLNA, AC108448.1,
ENSG00000257355, LINC00466, AP003555.1, NSD3, FABP5P3, PIGZ, ZNF692-DT, LYPLAL1-DT, ENSG00000279940, ASTE1, B4GALT6, AC131934.1, KDM7A-DT, FZD9, NOL9, EI24, RPL26L1, ENSG00000280035, ZNF283, NSMCE2, CACNA1E, ZSCAN30, TMEM108, TRNAU1AP, DNAJC16,
PLPPR5, CALCOCO1, CXCL10, NECAB3, XRCC5, APBB2, MTHFD1, ENSG00000263370, DGUOK-AS1, PCGF3-AS1, KDM5C, PSMC1, ASS1, GADD45G, ENSG00000224322, TMEM132E, PIERCE2, NFYC, NUP50, HSPA2, CCDC120, RNF181, FLT4, RBIS, ICAM3,
KRR1, COPS8-DT, ENSG00000258457, NR2C2AP, SLCO4C1, TMEM243, CFAP53, ART4, ENHO, ENSG00000256448, MTMR9LP, PHF3, ENSG00000254929, AC073957.1, LHX4, CTNNBIP1-AS1, LIN28B-AS1, IL10RA, CDK6, ENSG00000214788, SOX2-OT, NBR2, RNF11, ENSG00000255439, ORMDL1,
SMC5, PSD, STARD3NL, KPNA3, ENSG00000182057, OSGIN1, ENSG00000254091, ANAPC1, WDR43, MAP3K15, ZCCHC4, PEBP4, PROSER1, ZNF529, AL118558.3, AC010654.1, PLAAT4, KIF2A, STX1A, TRMT61A, TENT2, CCAR2, CIZ1, NAGPA, LOC124904890,
RN7SL692P, ID3, ABTB3, PHF1, SLC16A13, PAN2, ENSG00000240875, DYNC2I2, RPS6KA4, VMA21, DCHS2, FBXO38, SNORA74B, TMEM179, AC018358.1, INTS11, STIP1, MICAL3, MFN1, ANKUB1, BYSL, CLIP2, RWDD3-DT, THAP8, ABITRAM,
TENM3, CALCA, FRMD8, NCAPH, TSNAX-DT, RIC8B, RNF138, G3BP1, ERICH6-AS1, BTBD19, DIDO1, TAF2, CATIP, ENSG00000260170, EIF2AK1, NR1D2, RN7SL736P, ITPA, MTG1, SMG1P1, CCNJ, CENPI, ENSG00000279048, ST6GALNAC2, PHTF2,
AL590787.1, KHK, MOXD1, IDH3B, AGK-DT, STK32B, LOC124904642, EMC7, EPIC1, TMEM87A, GFOD3P, TUBA1A, TECPR1, SMARCAD1, TMEM106C, REPS1, PDCD2, AC008686.1, WDR36, LMNB1-DT, CPEB1, CFAP20, XPO7, CECR2, CDC73,
SH3BP2, PPP2CB, TTBK2, RSRC1, PUF60, MSI2, ENSG00000280426, SPSB3, CCDC117, SAXO1, LINC02709, MRPS30, DHRS12, MESP1, CENPT, STAT3, VPS16, ZNF717, HSDL2, FAM193B, ENSG00000254791, PRCC, CRLF3, ENSG00000283619, WDR91,
YPEL3, HIF1A, PDZD9, SP9, CIART, ENSG00000277112, YIPF6, ENSG00000272192, SEMA7A, DDX19B, ENSG00000271538, BRD2, TCAIM, SDK1, NUCB1, MSANTD2, CNTRL, C11orf58, SLC35F6, TUBB4B, TAF7, DLL4, C9orf72, AFG2A, RAD50,
CS, NUP210, NLRP4, MIR4634, ANKRD49, HCN3, ICE2, SERHL2, STX17, LIN9, MTREX, RNA5SP85, ENSG00000230555, FASTKD3, PAQR9-AS1, ENSG00000251604, STRN, ARHGAP31-AS1, ENSG00000280340, BORCS7, REXO4, SYNJ1, SCNN1A, RNU7-27P, CCDC88C-DT,
SNAP25-AS1, PBX1, TRIM26, ZNF875, CTCF, TPD52L2, GK5, MICOS10-DT, NUP98, RN7SL688P, ZNF580, CYFIP2, ETV2, NCOA3, MOB3C, BCOR, CAV2-DT, ZDHHC24, WDR5, GFUS, LRBA, TDP2, ENSG00000237601, ENSG00000229273, ENSG00000186301,
AGFG2, ZNF7, ASAH1, SBF1, MYOCD, ENSG00000231513, REDIC1, LACTB2-AS1, DZIP1, PDE3B, CYP39A1, ARMH1, LHX8, HEPH, FOXK2, VPS41, VAMP1, SYCE1, RPS19BP1, MIR373, DNAJC3-DT, SMDT1, AL137856.1, AC092117.1, BUD13,
AL035427.1, CCZ1B, NUP54, SCG3, TTC9C, CLIC2, MGAT5, RNF213, ANXA9, PMVK, ZBTB33, ENSG00000256167, RN7SL30P, GABBR1, RAB21, ENSG00000255326, RELN, TLN1, ACTN1, SMARCA4, RNVU1-26, ENSG00000188185, RHBDF1, AC133552.5, ENSG00000238045,
ENSG00000230834, DYNLT2B, WDR3, ENSG00000213999, ADNP, LETMD1, RNU7-124P, C1orf74, ADH5, GAPDH, AL022328.1, GFOD1, LOC101927993, CCDC91, RECQL5, TTI1, LRR1, SYNCRIP, AL161785.3, CAST, PRELID1, AC110285.6, DDX5, CDC42EP3, XPO1,
SLC28A2-AS1, TNC, TARS3, ACTR3C, MALAT1, AIFM2, TUBB2A, ENSG00000230104, ODAD1, CT45A1, CSRNP1, BMPR1A, NAA10, ASB15-AS1, ENSG00000227671, PINK1, GNPDA2, ZBTB46, PKD2L2, ENSG00000180385, KIFAP3, DDX60L, TIMM9, FMR1NB, SH2D6,
SMURF2, SLC22A23, EP300-AS1, ZNF69, AC011511.3, WDR31, DDHD1-DT, CCND3, DNAL1, RBAK, DAD1, ZNRF3, EHD3, RPSA, ENSG00000267676, TIGD7, RNF123, SEC61G, KIF20B, RSAD2, CEP85L, POMT2, TOP1MT, AP001432.1, LINC00467,
ENSG00000260007, UBE2D4, ARNT2-DT, TRMT2A, ENSG00000272663, PIGH, PRKCB, PREX1, MCRIP2, ABHD8, NOP56, CTSD, LINC01336, SCARNA13, ENSG00000283208, MEF2C-AS2, C1orf52, KEAP1, TMEM208, HYI-AS1, PPCS, RUSF1, LEKR1, DHRS1, MIR1208,
ATXN3, AC074212.1, SAMD4B, AC093484.2, CLDN18, CEP131, IL17RD, PRDM16-DT, RMP64, APMAP, MRPL58, PPP1R9A, LOC105369728, ERAP1, CTSO, DDHD1, C7orf25, GVINP2, CISTR, ENSG00000245694, SEC22C, ANXA11, CNDP2, SLC27A5, HSPBAP1,
FANCA, BRCC3, MRPL4, TMEM205, GCSAML, LOC124901449, RPL23, SELENOS, FNIP2, ZNF607, MTFR2, THG1L, H2BC18, CBX7, CARM1, AL136301.1, AC090630.1, ACTL8, DCP1A, RNF26, CAPN15, ARHGAP28, FKBP5, SNAP91, FAM21EP,
RCL1, ATF7IP2, H2BC26, DVL2, AKNA, HDAC9, ARHGDIA, PROK2, CRNKL1, CUTA, KRABD3, KLRG1, CDC6, LINC02757, NCK1-DT, LINC01465, PDZD7, NUBPL, VDAC2, CCDC28A, SDCBP2-AS1, LINC01201, EEIG1, RASL11A, ENSG00000234494,
NFIC, RRS1-DT, FAM187A, TRPM7, N4BP3, GIRGL, ATP5F1A, SEZ6, GAB3, SNHG32, STK10, LOC124903931, RNA5SP146, TSLIG1, HPCAL4, RPL31, LMO7, KIAA1143, NUDT4, SNHG17, RAE1, LRIG1, SMIM12, PFN1, JAKMIP1-DT,
MFSD2A, RNVU1-27, TATDN2, TSNAXIP1, SLC44A3-AS1, GPHRA, CLUL1, GYPB, TCERG1, POLD3, RANBP2, ENSG00000279799, TEX14, SPAG4, ZNF391, IQCE, GOLT1A, SDHAF4, ACOT13, MT1HL1, OTOP2, PGC, RAD51C, PCDHGA4, DMKN,
ELAC1, ENSG00000234556, KCNIP2, LDHC, FLYWCH2, ENSG00000263212, XNDC1N, ITGB1, ENSG00000279455, ENSG00000260249, ENSG00000253553, PIGBOS1, ENSG00000231920, ENSG00000213857, ZFYVE1, AC068205.2, PSMG1, LIMS1, LINC01606, CMPK2, CISD3, MDH2, ACTR3B, LPP, DEPDC5,
ZNF692, RSRP1, KIFC3, TLCD1, EIF1AX, KCNJ5-AS1, HSD11B2, ZNF597, MAN1A2, LMNA, RRP15, H4C16, FUT8, PSPC1, TK2, RNU2-2, NDUFC1, AC058791.1, KIF19, LOC105369147, FNIP1, ENSG00000257800, TBCEL, ENSG00000237021, PITX1,
MCMBP, RRM1, EXOC1, EIF3G, PTPN18, UBE2I, NRARP, PPP4R3B, RNU5D-1, ERMAP, PACC1, MSH2, ENSG00000231770, ENSG00000259712, CDIN1, FAM3C, COQ5, SFI1, HOMEZ, CHN1, ACTN2, WT1-AS, IFNLR1, ENSG00000232555, VEGFB,
AL451085.1, AL354919.1, DGKD, DYSF, ENSG00000278200, TMEM65, SLC38A1, OTUD3, ENSG00000280717, FGD2, AC048341.2, GRK2, ENSG00000226445, CXCL12, MILIP, MIR6090, CD247, ENSG00000237057, DPY19L3-DT, ENSG00000223546, RHBDD3, AL161756.1, MIR193A, AL161937.1, ENSG00000246263,
ADAM11, NBPF1, GNA11, VWA1, ENSG00000253320, LIPC-AS1, CSTA, SMPDL3B, TRIP13, JRKL, IPO9, SVEP1, MICA, FRMD1, SLC25A22, PAGE4, HNF4G, FECH, CYTOR, LINC00690, FAHD1, TBC1D15, AC010719.1, PPP2CA, YTHDC2,
XKR9, LPXN, RCCD1, AF067845.5, ENSG00000241721, PCAT7, TMSB10, MATN1-AS1, BCDIN3D-AS1, MYO5C, AMMECR1, PSMD4, CEP44, ZMIZ2, AC110285.5, ENSG00000272657, THBS4, CORO7, SEPTIN10, CDR2-DT, COLGALT1, SUGT1, ELN, SDHC, OTULIN-DT,
SNX19, H2BP9, GDI1, CREM, LIN7C, AC244034.2, SLC25A30, MAP9, AL662791.1, HLA-L, PKN3, RPS10-NUDT3, ENSG00000234391, B3GAT3, FBXL5, FAM86GP, DOCK1, RNA5SP237, MRPL39, ZNF878, DPCD, ENSG00000244153, DNM1, TMEM250, SYCP2,
POLR3D, MRPS26, ITGB3BP, MED4, ACHE, RABGGTA, SLC1A5, PGGHG, ENSG00000141979, TMX4, PAQR9, PHLDA3, CCDC7, ANKRD13D, NEK9, GAL, SLC2A5, CLMP, PDPR, AMZ2P1, LINC02482, MIR3913-1, HIC1, TAB2, DYRK1B,
LINC03021, TTC14-DT, LOC284798, ENSG00000204060, NTRK1, FAM86C1P, RPL37, PPP1R18, CCT6A, LINC01504, ENSG00000255045, BMERB1, PRKAR1B, PPP2R2A, KLHDC7B, NPHP3-ACAD11, ZFHX3, FAF1, RPS11, GFPT1, ZFAND4, DNAAF3, SFT2D1, DHX35, ZFAND3-DT,
GGT1, MED15, GPN3, ENSG00000228782, ENSG00000236957, TUBA4A, ACOX3, CEP43, CDK10, AC134043.2, CMTM4, MAFG, AC073314.1, TBCD, ENSG00000228293, USP40, WWC2-AS2, FOXK1, RHOT2, ZRANB2-DT, LIAT1, ENSG00000272710, DCTN2, LOC105376944, SPAG1,
BNIP1, HNRNPUL2-BSCL2, CCDC138, RTN4RL2, AP001107.3, ENSG00000223508, SNX21, ENSG00000266929, KIAA1671, ENSG00000259060, SHISA5, IGHV1-3, JADE2, RNMT, MBLAC1, LINC01270, BLCAP, ESCO1, LINC02945, B3GNT4, SMARCAD1-DT, CRTAP, ANKRD24, LINC02691, ENSG00000248101,
ENSG00000197943, RNF19B, CALD1, TEDC1, THRA, MAFB, ECE1, RHOBTB2, USP2, GPI, ZMIZ1-AS1, SELENON, MSMP, MTHFS, EPN2, ARSG, ENSG00000234571, ENSG00000247199, ZNF280C, CTSH, KIDINS220, HYI, NDRG1, PAXBP1-AS1, PAN3,
ENSG00000282995, TMEM91, ENSG00000231840, ENSG00000229704, ENSG00000204055, CDCA4P1, AL035701.1, ITGB2, TRPC3, ZFTRAF1, SLC35D4, PCAT19, EFHD2, KBTBD3, ITPRIPL2, URGCP, IP6K1, LFNG, CBR4, C7orf57, CHTF18, EXOC3, PLEKHM3, LGALS3BP, KRABD1,
ATOX1, ATP11C, DOK1, AL353801.3, RNASEH2A, STXBP1, ENSG00000259425, ENSG00000230710, AL358473.1, PTH2R, BTBD7, USP2-AS1, PSCA, KCNIP3, EN2-DT, PREP, TAF9B, YIF1A, LACC1, AURKC, CFAP52, FOXL1, ENSG00000225264, SEC16A, KLF13,
USP14, ZNF530, MRPL43, NSUN5P1, AC015802.4, CCPG1, AC007448.3, SPTBN1, RPA3, MRPL42, IFT54, LINC00957, EIF3A, PRDM10, RABEP2, DLX1, LINC02166, KCNQ4, JMJD1C, TMEM9B, GCA, ENSG00000275944, WTAP, NCR3LG1, UBE2Q2P12,
PNRC1, MGAT4B, AC008875.1, COA7, LOX, ZBTB3, ENSG00000233352, PRMT3, ZFP69, SLC12A8, SYN1, AC105137.2, AL161729.2, RTL10, AC002456.1, LIPE, TNRC6B, LOC388282, AL353803.2, TCEAL9, PSMD5, ELP1, ENSG00000270711, MLF1-DT, BCL2L11,
LINC01144, ENSG00000238058, TIMELESS, AP1G2, AC139493.2, ENSG00000228616, DAGLA, HEATR5A-DT, LINC00964, MACROD1, PRR35, CBLN1, TXNDC17, NRBP1, CCNG2, LRRC27, FBXO31, RFC5, MIR378D2HG, ST6GALNAC1, KMT2C, DFFA, MINDY2, SMS, ADAP1,
PET117, CCDC78, ZFAND3, AL109945.1, SAMD10, PER1, CAMSAP2, AC233992.3, BLVRB, ENSG00000259720, DANCR, E2F5, POM121C, TSC1, AHCY, NPHS1, SCMH1-DT, GCDH, RAPGEF6, ACACA, LINC01890, MOCOS, FBXO32, PLEKHF1, TMEM184C,
LENG8-AS1, TCF25, ABCF3, STIMATE-MUSTN1, NOP9, CHD8, SLC43A2, ENSG00000264148, WDR35, KLHL18, MTMR7, PTBP1, CEP83-DT, RBM4, CPAP, DDX11-AS1, C8orf58, SIRT5, SEC24A, ANKLE2, PKN1, RHOBTB1, DVL3, ENSG00000228839, SEPTIN5,
ADSS1, SLC25A19, FAM162A, PIP5K1A, ACYP2, ENSG00000259755, ENSG00000273269, LINC02202, RAB3D, PANK2, LNCMB2, ENSG00000179101, AC010907.2, LRRC49, B3GALT9, ENSG00000225422, RMI2, SUZ12, SLC37A4, G2E3-AS1, NME4, CCDC47, CLPTM1L, CDC14B, SIGLEC6,
AL158835.2, FAM157A, EXO5, FBXW11, SMIM14, PSMD7, TRAM2-AS1, GABPB1, NDST2, Z97653.1, PMF1-BGLAP, FOSL2, LINC01234, HSD11B1-AS1, MKRN1, ENSG00000227110, HERC4, SORBS3, SEPHS2, ENSG00000231031, XRRA1, TMED7, COMMD1, TSN, BEND7,
RNVU1-23, C9orf50, SYBU, AC245041.2, FAIM, PIP5KL1, PC, FAM120AOS, CEP57, NSMCE1-DT, DCP1B, RFC2, LOC105372295, RERE, MAGOH, HYOU1, CNTD1, AC016773.1, FAM78B, RAB2A, ALDOA, LRP11, PM20D2, ATP13A3, BANF1,
MIR1293, PNMA3, ENSG00000260342, ASPSCR1, USP32P1, CARHSP1, CKAP5, GTF3C4, PLEKHG6, LINC02321, SDF4, POC5, ADIPOR2, ENSG00000250247, UCHL5, CR2, CLASRP, NUDT19, SIK3, MRPS6, RN7SL187P, SYNE3-AS1, TRIM33, AC242426.2, ITGA9-AS1,
SLC50A1, NSD1, GFER, SLC16A6, FBXW2, TXNL4A, C5, MEX3A, CCAR1, L3MBTL2, TCEA1, ENSG00000228624, LINC02983, ZNF502, APP-DT, LINC01756, FBXO8, NHSL1, GALNT8, AAAS, RPL22, NUS1, TNIP2, SPIN2B, LDLRAP1,
KLHDC1, KPNA1, HSPG2, CFAP95, NUTM2A-AS1, EXOC3L2, MAPKAPK5-AS1, CT45A10, IPO9-AS1, MECP2, PGBD4, HMX2, CHAF1B, GPR35, ATPSCKMT, TMEM200A, ENSG00000278922, KIZ, SAP30-DT, TRIM47, CAPN7, ENSG00000283064, GFM2, SNX32, DENND6A-DT,
GRIN3B, ADORA2B, DCAF12, AGBL5, PITPNA, CRIPT, MAFA, OSBPL3, DLG1, ENSG00000235494, TSR2, MDGA1, TEX55, PPP3CC, CFAP57, SOX6, LRP5, LINC01694, YWHAH, ENSG00000238132, AC064836.3, LSM11, CD274, AC112721.2, GCAWKR,
CCDC125, TBC1D23, RELL2, GATAD2A, EME2, TMEM14B-DT, CDK11A, GYG1, CIDECP1, LINC02028, NCAPG, SLC60A2, CTDSP1, NDUFB6, CCDC86, MVK, SNTB1, DCAF16, ISOC1, CRABP2, LIG4, DNAJB1, ENSG00000159216, HDDC3, RIBC2,
KIF15, DNAJC12, RRAGD, PON3, NCOA7, ENSG00000237118, Z94721.1, MCFD2, SPG21, MEF2C-AS1, ZNF782, ENSG00000215878, TRIM11, PDE6G, H2AC13, SPIRE2, PTPN21, TALDO1, DLG3-AS1, ZNF511, PPP1R14A, VAMP7, FMR1, ARHGAP18, PAFAH1B1,
AUP1, RNF44, PCNP, GLRX5, RIOX2, AC068724.1, ITGA2B, TMEM219, MTG2, AC016831.1, NDC1, IMPDH2, MAHAC, ENSG00000275406, NBEA, SFMBT1, MICU2, LOC124903852, MRE11, SLC25A46, TOR1AIP2, SRI, RPS10, SERTAD2, WAPL,
SNORA26, ENSG00000264845, ENSG00000231808, SLC35D1, ZNF112, IGF2R, VEZF1, SMUG1, ENSG00000251450, ENSG00000279358, FIP1L1, CD99L2, MARCHF5, CARD8-AS1, TMEM229A, LOC124903629, AL645941.1, UBAC2, ENSG00000261575, KCTD14, ST20-MTHFS, PLXDC1, ITSN1, STARD10, YBX2,
AL034428.1, SLC35G1, INSM2, SRGAP2, VGLL4, ENSG00000258186, ENSG00000233203, HRK, PEDS1-UBE2V1, RBM12B, EIF4EBP3, MIF4GD, DNAJB12, DCTN5, DPP4, TAOK3, HIKESHI, ZSWIM2, TRERF1, MCM10, AC011815.1, SLC8A2, DNAH3, PPDPF, GSDMA,
LMO4, SEPHS1, AC080013.5, NRBF2, RALGPS1, ZNF771, ZNF669, NTRK2, KIF17, RPP25, ENSG00000244560, GCNA, DUSP15, CRELD1, CFAP299, TMEM17, IST1, AHRR, PNISR, CAB39, ENSG00000223398, ENSG00000249740, RPL23AP77, HAUS7, SHMT1,
ELMOD2, INPP1, PARP6, APTX, SVIL-AS1, ENSG00000178836, ZFAS1, SLC7A8, GATD1-DT, ANKDD1B, LOC105372244, COG4, ZNF606, ZNF326, RRAGC, RAD51-AS1, AP3S1, CSTPP1, LOC124900193, ZNF500, ENSG00000205361, NET1, ZNF483, ENSG00000279708, HNRNPUL1,
NPRL3, QPCT, ZNF451, SHLD1, ULK4, ENSG00000235280, NPRL2, LINC01126, ZIK1, DIAPH1, IRF2BP2, ENSG00000258311, DNAJB5, SMIM10L2A, VPS37D, MGC12916, SLC36A1, ENSG00000253917, NPHP3, WDR1, CRAMP1, VWA8-AS1, RNU2-37P, ZCCHC7, ZNF805,
GLI1, COQ4, C19orf53, AC008667.4, SLC44A1, TAL1, AC005840.2, PIK3R4, BIN1, MIR4482, AL033528.2, HTR7, ADGRD1, LINC02525, ZNF367, AL390760.1, CA5B, FBXO6, ENSG00000230185, DRAM2, RPL21P40, ZNF585B, AL161421.1, ENSG00000272980, AL450992.1,
TOR1A, NAA50, ENSG00000269514, AC114803.1, HPS1, BRAP, MME, LINC01215, KHNYN, ECHDC2, TTLL4, SLC9A3-OT1, ENSG00000228801, FBXL9P, DCTPP1, ERBIN, AQP4, CLNS1A, KRIT1, SMG1P3, AL138995.1, AC073896.4, AL360012.1, ENSG00000225446, EYA4,
FANCG, C18orf32, ENSG00000258082, ABHD13, ENSG00000226964, SLC12A9-AS1, TNK2, INCA1, SYVN1, CDK6-AS1, PDCD6IP, AC012485.1, CLIP1, NBPF11, FZD4, ZNF426, TRIM9, AKAP7, ZNF470-DT, HIRIP3, CC2D2B, PPT1, CIC, GGTLC2, EPHA5,
PTPRF, DRC5, SETD4, AGL, ATP5ME, ENSG00000267452, CHRNB4, MBNL1, NAA15, GRB14, MAPKAPK5, KLHL20, MAEA, HSPA4L, CRYBG3, ENSG00000236617, ENSG00000231294, LOC101929408, GMEB2, KLF4, MIR9-3HG, MICU3, OXCT1, IFNAR2, ZNF606-AS1,
U95743.1, DST, SRPRB, PAAF1, TRAPPC6B, BCAR3, SLC22A11, NKX2-1, FSTL3, CHAF1A, PEDS1, FOXD1, S100A14, CD82, CCT8, LINC01011, ARRB2, EMC4, ENSG00000267191, GNB1-DT, ACTN3, SYP, MAP4, AC104187.1, INTS4,
KIAA0319, ARMH4, FAM149A, DNMT3B, C6orf141, NBR1, CUX1, RNU6-1160P, DMTF1, TARS2, CNOT10, ANKRD13A, PET100, DCPH1, SCIN, LINC00426, BMP4, AL157904.1, SPAG9, SSR1, MAP3K4, ZNF337-AS1, TOLLIP-DT, EMC1, TAF5L,
RAPGEFL1, TCP11L1, ZNF444, POU6F2, ORC2, PRDX6, MYOCOS, ARID4A, RBM18, ZNF256, VAC14, MEIOC, ZNF891, SYT14, DIXDC1, COIL, ZNF549, RPL32, ENSG00000225969, AZIN1, ADGRE1, NFIL3, AC020922.4, SYCE2, ENSG00000255182,
POLR3A, CELSR3, XRCC6, LINC00491, APRT, AC023347.1, LINC02282, AL135905.1, ENSG00000262519, PKD2, COX6CP5, CDC25B, TTC9-DT, DENND1A, ATP7B, ZFAND6, H2AZ1, SPRED1, AP5B1, MLLT1, ZNF407, GPBP1, CKMT2-AS1, SNTA1, ANKRD11-AS2,
TMPO-AS1, SOCS2-AS1, DNAJA2, AC010913.1, CPEB1-AS1, PRRC1, GRK4, SLC9A8, STXBP3, LINC01569, AL137060.3, EPCIP-AS1, MIR138-1, AFG3L1P, RPPH1, OPA1, AARS2, PRKG1, ACAD9, SIK2, LZTS1, BBS10, COLEC11, TIMM23B, HSP90AA1,
WDR37, ZSCAN12, LENG8, ARHGAP32, ST20, SYDE2, NOP53, ARPC1A, AC008572.1, TSKU-AS1, IL9R, GALNTL5, RGS14, STX18-AS1, MAP2K4P1, ZNRF3-AS1, AC010319.5, SRP68, TMEM80, ENSG00000226553, ADAMTS10, SLC5A11, PRTFDC1, MEX3D, RNU2-4P,
ENSG00000283411, SLC16A1, ZMIZ1, ELOA, AC103952.1, XRN2, ENSG00000262583, PYURF, SLC41A2, NEMP2-DT, PLAC1, ENSG00000214796, ECH1, SMCHD1, TMEM263-DT, UQCC2, PPAN, CDK5R2, TSSK3, SLC22A4, MIS12, ARHGAP45, CXorf49C, TADA2A, LEPR,
ZNF527, TINF2, HAUS5, STARD9, PHOSPHO1, PRIM2, FLII, TMEM106B, SEMA4F, ACSL4, CYTH3, RNU6-170P, PAXBP1, AC110769.2, RNF152, ANO7, AC005229.4, OTOA, GRWD1, PLEKHJ1, LOC100419928, MPP1, POLE3, ENSG00000204860, ENSG00000267001,
BHLHA15, ENSG00000260430, METTL23, ZNF280B, GNPAT, SASH1, STXBP2, KRCC1, LEF1, ANGPTL6, TPI1, RNPEPL1, ENSG00000231566, AL139286.2, GDF9, PPP2R3B, KIF23-AS1, CDH1, KCNH1, TPST1, ALX4, LARP4B, SLC38A9, WBP2, MEST,
DNAJB14, POP7, VDAC2P4, AC108693.2, ENSG00000267360, DNAJC1, ENSG00000259363, RAB3C, RPL23AP82, ENSG00000228043, TLE3, NUP205, EIF5A, HPGDS, WRAP53, ENSG00000246095, ZMYM6, DALRD3, GSTP1, ENSG00000224277, RBM3, FNDC3B, ZC3H12C, ENSG00000280129, MIER2,
PRDM15, ADAM17, IL23A, MKNK2, MCIDAS, PAGE2B, UQCRH, LZTR1, THAP12, LRAT, BFAR, DAB1, FOXO3, STEEP1, SNRK, ZNF296, C5orf63, RNF126, CORO7-PAM16, NSUN3, SUN2, ENSG00000273217, MANEAL, ENSG00000282381, IGSF1,
GNB5, SEPTIN8, ZNF396, MAPK3, JPT1, SCD5, NBPF19, TMEM18, PGBD5, FRMD5, PKIA, PYCR2, PROSER2-AS1, FUZ, GGCT, PNPLA8, FGFR3, MEAF6, AK7, ERP29, ZNF653, SPART-AS1, WSCD2, TCF4, LTBR,
FHIP2B, HSD17B14, MED25, AP001267.2, ENSG00000260742, HS3ST3A1, OAF, ESRP2, FKBP9, ALDH3B1, RAD18, POLRMT, PLBD1-AS1, G6PC3, ADGRA2, CYB561, MAP3K1, NUCKS1, DEXI, DNAJC25, TAF1, HGH1, SUSD4, DIPK2A, MELTF-AS1,
UTP3, TMIGD3, NMT2, TDRKH, EIF4B, ENSG00000272772, MDN1, KRABD2, STX4, WRAP73, JARID2-AS1, LOC124902629, NUDCD1, BICDL1, AL590867.1, ENSG00000213160, GATD1, PLK3, AC025287.2, PAIP2, CBFB, LDHAL6B, ALDH3B2, RN7SL525P, DONSON,
TP53TG5, QSOX2, DMGDH, HSD17B11, TXNRD1, PEX14, ZNF221, KLHL8, LOC102723324, SPINDOC, JOSD2, TUBB4A, COL9A2, RTL8C, ENSG00000230216, TRIM28, ZNF616, SMARCAL1, POLR2C, HOTAIR, PHACTR4, ARL14EP, CCDC40, JAG2, ACBD3,
PTDSS1, SPTLC2, ZNF621, EFCAB14, HERC3, RAD9B, AC008897.2, KCNH2, RITA1, ZNF770, VPS29, TRPV2, MAMDC4, SMG6, ENSG00000206417, SNORD1C, GOLGA8B, HHEX, POFUT3, TMCO4, LOC124903667, LOC124900449, DUS3L, ENSG00000279840, LOC101927609,
NPM1, ENSG00000283189, EXOC3L1, THOC6, GPAT4, GGA2, RO60, MIR3936HG, LRP6, WT1, NKPD1, SLC34A1, GPATCH4, CCDC177, HSD11B1L, TGIF1, SORBS2-AS1, RPS8, SOCS3-DT, COL13A1, ERCC1, NAPEPLD, ANKS1B, RSPH1, NFKBIZ,
NFKB2, ENSG00000265818, CCNB2, PIK3CB, TCTN2, ADAMTS1, SAC3D1, MIR210HG, LSG1, PRKDC, TEX10, EIF3E, QRFPR, ALG13, ENSG00000260641, LINC00629, NAA40, REXO2, AMFR, AL160408.3, ASZ1, PLA2G4C, UBE2G2, TTC39A, MAPK12,
RAB11FIP3, B9D2, ENSG00000282728, TRAP1, RPSAP31, LINC01600, NUMBL, RPGRIP1, GYPA, ENSG00000259171, ZNF644, HS6ST1, RAB26, ZNF14, EME1, CHST14, CANT1, PELI2, UBR5, DISP3, MTX2, ENSG00000268889, MXRA7, SLC30A6, FLT3LG,
DCLRE1A, RFC1, ENSG00000244561, ENSG00000274086, KCNG1, ARRDC3, ATF4, AC016405.2, ENSG00000279407, ENSG00000279908, ZNF286B, ZMYND8, ENSG00000255144, ACAP2, CHMP1A, SOCS2, MAIP1, CNOT11, TPD52L1, TMEM14C, PCSK6, ENSG00000236816, THAP10, EPPK1, RNFT1,
SNHG7, IZUMO2, ENSG00000265574, RASGEF1C, PHLDB1, PRSS21, LINC01564, HAND2-AS1, ITGB5, PTPDC1, ENSG00000142539, DAZAP1, PLEKHG4, SYCE3, MRPL30, FKTN-AS1, DMPK, DIMT1, CFB, ENSG00000277444, TMEM222, UFC1, KIF1C, SYNJ2BP-COX16, NPW,
MIR4466, ARRDC2, GAB1, ZC3H10, NRIP3-DT, PGK1, CLIC4, SLC38A4-AS1, C8orf48, SUPV3L1, ENSG00000273537, ERMARD, IL17D, CFAP43, ENSG00000188002, UBE2Q2P1, AL161772.1, GRPEL1, EFTUD2, STOM, NAPA, SEC14L5, HERPUD2-AS1, ENSG00000251680, OGDHL,
TFRC, ENSG00000213888, CHAMP1, GCFC2, TLL2, MBNL3, WASH3P, LIN37, ST7L, GNG12-AS1, ENSG00000266959, IQCH, LINC01012, SUV39H2, AC007881.3, MICA-AS1, LEMD1, IL12A-AS1, CDK5RAP3, MVD, ZNF426-DT, CLIP4, BARX1, EHHADH-AS1, MFAP3,
CPEB4, FGF13, AP003498.1, TNFRSF19, ZNF155, RASAL2, RFC3, SLC3A2, E2F4, THOC7, DEFB123, ENSG00000223475, AC026391.1, ILDR2, AC005828.4, TANGO2, DBN1, VPS72, RMDN1, TESMIN, ENSG00000257052, DCUN1D5, ENSG00000267767, LINC01305, H4C8,
LHX2, FZD8, RIPPLY2, CRYZL2P, CAMK2N1, PYGB, AC116351.2, ALDH5A1, PPARGC1B, ANKMY1, CCDC22, CETN3, ADCK1, CMTR2, PSME4, BET1, GRK6, AC007663.4, MIF4GD-DT, ZFP36L1, SLEAR, SLC25A21, CHCHD5, ADK, MTHFD1L,
DPY19L2P3, FLJ30679, ABCG2, CHD6, FBXL15, EFCAB6-DT, DIPK1B, RBM48, ATP2B4, IFI6, ENSG00000230415, ENSG00000269388, KHDRBS3, UBE2E1, CETN3-AS1, ZBTB14, TXNIP, MARCHF2, CFAP58, ENSG00000272523, CEP192P1, FZD3, GPX4, ENSG00000259702, IPMK
